platelet-derived growth factor receptor binding (GO:0005161)
Rattus norvegicus, miEAA, GO Annotations indirect mature

microRNAs (15):
- rno-miR-132-3p
- rno-miR-144-3p
- rno-miR-150-5p
- rno-miR-203a-3p
- rno-miR-21-3p
- rno-miR-21-5p
- rno-miR-212-3p
- rno-miR-216a-5p
- rno-miR-26a-5p
- rno-miR-26b-5p
- rno-miR-29a-3p
- rno-miR-29b-3p
- rno-miR-335
- rno-miR-34a-3p
- rno-miR-351-5p
